positive regulation of dopamine receptor signaling pathway (GO:0060161)
Rattus norvegicus, miEAA, GO Annotations indirect mature

microRNAs (3):
rno-miR-29a-3p rno-miR-29b-3p rno-miR-29c-3p
